Organism: Mus musculus
Source: MSigDB 2026.2.Mm, Mammalian Phenotype Ontology

Members (11):
Tbc1d7, Apaf1, Dmrta2, Pik3r2, Smarca1, Fgf2, Tbx6, Cux2, Eml1, Kptn, Cd81

Set: MP_THICKENED_CEREBRAL_CORTEX
increased depth of the mantle covering the surface of the cerebral hemispheres
Exact source: MP:0000789
